Organism: Homo sapiens
Source: miEAA, miRPathDB GO Biological process mature

microRNAs (1):
- hsa-miR-218-5p

microRNA set: olfactory bulb interneuron development
